apoptotic mitochondrial changes (GO:0008637)
Caenorhabditis elegans, WormEnrichr library Coexpression Predicted GO Biological Process 2018

Set type: genes predicted for the term from their co-expression with genes already linked to it

Genes (200):
C05C12.1 ZK354.6 ttbk-8.2 ZK507.3 T25B9.4 spe-10 acl-11 scrm-7 hsp-1 sdha-2 rtel-1 cul-3 cdc-48.1 T05C12.1 rpn-2 tpp-2 let-754 tdpt-1 spe-5 F30F8.9 F23C8.8 Y54E10A.11 uba-5 M7.7 qns-1
cpb-1 spe-15 hsp-90 F44E7.4 T05F1.8 hcp-2 mars-1 F26A1.3 F41G3.5 zwl-1 cogc-5 cra-1 C55C3.4 cyc-2.2 fog-3 C02G6.2 prde-1 ZK666.8 F57B9.8 F37A4.5 ZC581.2 mre-11 kin-21 rpl-11.1 pold-1
rga-3 cas-2 rpn-5 Y38H8A.4 C25A8.5 acdh-8 ppw-1 wrn-1 snf-10 fbf-2 gskl-2 tag-314 cin-4 B0524.2 kin-5 pas-7 C14C10.1 C34B2.3 B0218.5 sti-1 ZK970.8 ant-1.3 sqv-4 clp-6 mut-7
marc-1 R06F6.8 let-99 gsp-4 K11C4.1 wago-4 ife-3 tars-1 acly-2 nud-1 R11E3.1 csr-1 K06H7.8 tag-344 dna-2 hrde-1 spe-41 Y69E1A.3 rpn-6.2 algn-8 R09D1.12 pas-4 mut-14 ttbk-2.2 msp-77
ran-3 frk-1 cysl-4 C06A8.6 cpb-3 F38E1.3 sec-16A.1 pigk-1 Y116A8C.24 gsp-3 wht-6 cdc-48.2 wht-8 ttbk-8.1 ttbk-2.1 zyg-9 C55B7.10 gla-3 rnh-1.1 ant-1.4 F33D11.7 elli-1 T15B12.2 M05D6.1 atad-3
gmps-1 F36H12.9 rrf-3 abt-1 K12D12.5 npp-9 czw-1 ima-2 dhhc-12 T21G5.1 C09D4.3 nkb-2 C49C8.1 fkb-6 kars-1 ZK507.1 C50F4.10 W02B12.12 F25G6.9 F32B4.2 ZK622.1 mrp-4 msh-6 asb-1 D2045.5
cdc-37 alg-4 tat-3 hcp-1 disl-2 spe-6 immt-2 spe-12 zipt-7.1 his-70 wht-5 hsp-4 C56A3.8 uba-1 cogc-3 prg-1 pck-3 Y57A10A.31 plk-2 D2024.1 cpb-2 ZC581.7 T19D12.5 ddl-3 kin-26
cye-1 rpn-1 skih-2 ari-1.1 rpt-6 F25F2.1 acl-13 erfa-3 F26F2.7 R13H9.6 ego-1 cnnm-4 such-1 sep-1 F59A6.4 F56F4.3 ect-2 kmo-2 B0207.7 hsp-6 spe-55 F26E4.5 tag-191 marc-2 ufd-3
